Gene set: sulfur compound biosynthetic process
Species: Homo sapiens
Database: Harmonizome dataset GO Biological Process Annotations 2015
Description: The chemical reactions and pathways resulting in the formation of compounds that contain sulfur, such as the amino acids methionine and cysteine or the tripeptide glutathione. (Gene Ontology, GO_0044272)
Link: http://amigo.geneontology.org/amigo/term/GO:0044272
Set type: biological process

Genes (159):
CHST15, ENOPH1, CTH, B3GNT7, ACSS1, BHMT2, HAGH, NDST2, NDST4, GLCE, IGF1, CSPG5, GSS, TPK1, SLC35B3, SLC26A1, MTHFD2L, SLC26A2, APIP, BGN, CHST11, ST3GAL3, TECR, OPLAH, PNKD,
MTHFD1, GSTP1, SLC35D2, GSTM4, MAT2B, MGST2, FMOD, B3GAT3, ELOVL7, MAT1A, HSD17B12, ST3GAL2, MGST1, ELOVL6, EIF2B2, CHST3, ADI1, AHCY, BCAN, ELOVL2, B3GNT1, OGN, GSTO1, GGT1, FASN,
LIPT2, ST3GAL6, CHST6, NDST3, DSEL, PAPSS2, EIF2B4, B4GALT4, BHMT, CYTL1, XYLT2, B3GNT3, CHST2, ELOVL4, GOT1, OMD, LUM, MAT2A, ACACB, MRI1, EXTL1, CHST5, GSTO2, MLYCD, ACSL5,
DCN, CHST14, GCLC, ACSL4, B3GALT6, ELOVL5, GCLM, UST, MTHFR, GCDH, ELOVL1, ACSL6, ACSS2, GSTZ1, B4GALT6, ST3GAL1, GSTM3, CSPG4, CHST1, EXTL3, CHSY3, CNDP2, MTR, EIF2B1, EXT2,
PDHA1, CHST13, GSTA2, LIAS, B3GNT2, CHST9, NDST1, B4GALT5, NCAN, GSTM5, CSGALNACT1, CHPF, CDO1, GGT7, PXYLP1, CSAD, MPST, GSTA1, KERA, GSTA4, VCAN, GSTM2, HS3ST3B1, CHST7, AMD1,
HPGDS, GSTA3, MTRR, MTAP, SLC25A1, GGT5, CHST12, B3GNT4, ACACA, EXT1, GGCT, XYLT1, ELOVL3, CHSY1, CHPF2, MGST3, CSGALNACT2, B4GALT2, ANGPT1, SLC35D1, PDHB, GGT6, B4GALT3, EXTL2, B4GALT1,
ST3GAL4, PAPSS1, GSTM1, ACSL1, ACLY, GSTT1, DSE, SLC35B2, PRELP
